PD179206
Homo sapiens, Probes & Drugs

Targets (4):
- DRD2 (dopamine receptor D2): biochemical pActivity 7.96
- HTR1A (5-hydroxytryptamine receptor 1A): biochemical pActivity 7.8
- HTR2A (5-hydroxytryptamine receptor 2A): biochemical pActivity 7.01
- KCNH2 (potassium voltage-gated channel subfamily H member 2): cellular pActivity 6.52
